Organism: Homo sapiens
Source: ChEA3 tissue library, pancreas
Content: genes co-expressed with the factor in samples of this tissue

Co-expressed genes (300):
QSER1 NOC3L GPSM2 NAA15 MAP7D3 ZMYM1 C5orf22 ANP32E ERCC6L R3HDM1 TTK PARPBP NKRF NAA25 CPSF3 RAD54B RTTN NUP155 WDR75 MND1 DNA2 FBXO5 MRPL30 DNAJC2 CEP57L1
HMMR NPM1P29 INTS13 NEK2 LRRC40 BUB1 PHF6 DEPDC1 KIF14 MSH2 LIN9 NDC1 PPAT NDC80 SGO2 PPWD1 TOPBP1 AIFM1 PAXIP1 KNL1 POLQ DTL PRMT3 CPNE8 BUB1B
NCAPG NPM1 RINT1 KIF20B ZNF724 CENPI RAD18 BLM ECD NUSAP1 MRE11 GCFC2 TAF4B CSE1L G2E3 DLGAP5 ORC3 SUPV3L1 ME2 MCM8 C18orf54 SUV39H2 TBP SENP1 SASS6
AC022182.2 AUNIP CKAP2 NUF2 PLK4 CHEK1 MYSM1 DUXAP8 USP13 MTFR2 PMS1 FAM216A SERBP1 WDR43 RPS6KB1 RUMY4 EXO1 PDHX SPDL1 IPO11 KIF11 HUS1 KIF18A TAF5 ZNF887P
UTP14A NUP107 FANCB PRIM1 SHCBP1 DBF4 C5orf34 HAT1 RPF2 TBCE INTS8 ANAPC1 ZFP69 DHFR GTF3C3 POLR3G RIOK1 ORC1 MAD2L1 DEPDC7 ANLN HELLS WDHD1 BRCA2 SCML2
CEP170 MELK NUCLEOLIN USP45 NUP153 CCNA2 SKA1 RPAP3 CCDC15 FAM81A CLSPN WDR12 ZIC5 MCM6 KNSTRN TRIP13 SRPK1 CKAP5 HASPIN YBX1 FIGNL1 MCM10 UTP15 CYB5B DDX18
CDCA2 RUMY1 GMPS STIL KIF23 KIF15 CCSAP NEDD1 CCT4 KATNA1 NOL11 OLA1 CIP2A NLN HSPA4 ZBTB24 CCDC77 MYBL1 ZWILCH PCOLCE2 SEH1L DKC1 DLX1 NFAT5 CENPH
ECT2 CDCA7 USP39 NUP88 KLHL4 GINS1 ARHGAP11A NOLC1 RFC3 NCBP1 GBX2 FANCM AHCTF1 MRPS6 ZRANB3 DONSON ORC5 CENPK WDCP LAS1L CBL RNF182 HJURP KIF2C PIGCP1
NASP PBK DNM1L CBR3 CNOT9 FSD1 TMPO DSCC1 ITGB3BP LYAR RP11-75A9.3 CDC25C CHORDC1 CAPZA1 SMG1P2 ASPM SLC5A3 SMC4 PRPS2 CTDSPL2 HENMT1 RUMY2 CDC7 RP11-134E15.2 UPK1A
RUVBL1 SIX1 SMC2 SPACDR CHEK2 CCDC138 NIFK ZC3H15 SLC39A10 MIX23 NCAPD3 CDK1 PRPF40A JADE3 SLF1 OSBPL11 CENPA THOC3 KIF4A RP11-526D8.11 CKAP2L DDX10 UBE2A ZNF507 TEX10
AGO2 MRPS30 KPNA2 NAP1L1P3 POLA1 WDR76 DDX46 GINS4 MTRR TENT2 PTCD3 WT1 DDIAS LRPPRC RAD51AP1 USP24 CENPN GCNT2 RNF169 DKKL1 NOP58 ESCO2 CCNB2 DHX33 HNRNPA1P16
PRC1 RPL7P11 BZW2 BRIP1 BRIX1 HEATR1 SMS NOL10 PAICS LTV1 MTIF2 PRIM2 CEP55 PIMREG UCHL5 NUP43 GFM2 PNO1 PDE10A RP11-575G13.2 RFC5 ZNF367 DLX4 RP3-382I10.7 NEU3

Transcription factor: ZNF280C (zinc finger protein 280C)
